Organism: Caenorhabditis elegans
Source: Gene Ontology annotations
Aspect: biological process
Evidence codes: IEA electronic annotation

Genes annotated directly (1):
- odd-2 (Protein odd-skipped-related 2): involved in, IEA

GO term: post-embryonic appendage morphogenesis
The process, occurring after embryonic development, by which the anatomical structures of an appendage are generated and organized. An appendage is an organ or part that is attached to the trunk of an organism, such as a limb or a branch.
Identifier: GO:0035120
Parent terms: is a post-embryonic animal morphogenesis; is a appendage morphogenesis
